Organism: Homo sapiens
Source: Probes & Drugs

Targets (16):
- CYP1A2 (cytochrome P450 family 1 subfamily A member 2): biochemical pActivity 5.1
- CYP2C19 (cytochrome P450 family 2 subfamily C member 19): biochemical pActivity 5.4
- CYP2C9 (cytochrome P450 family 2 subfamily C member 9): biochemical pActivity 5.05
- CYP3A4 (cytochrome P450 family 3 subfamily A member 4): biochemical pActivity 5.5
- HPGD (15-hydroxyprostaglandin dehydrogenase): biochemical pActivity 4.55
- HSD17B10 (hydroxysteroid 17-beta dehydrogenase 10): biochemical pActivity 4.45
- HTT (huntingtin): biochemical pActivity 4.65
- KDM4E (lysine demethylase 4E): biochemical pActivity 4.5
- KMT2A (lysine methyltransferase 2A): biochemical pActivity 4.8
- LEF: biochemical pActivity 5.0
- LMNA (lamin A/C): biochemical pActivity 4.75
- MAPK1 (mitogen-activated protein kinase 1): biochemical pActivity 5.0
- MAPT (microtubule associated protein tau): biochemical pActivity 5.52
- PKM (pyruvate kinase M1/2): biochemical pActivity 5.75
- POLB (DNA polymerase beta): biochemical pActivity 4.35
- TP53 (tumor protein p53): biochemical pActivity 4.9

Compound: PD232138
